microRNA set: CEBPA
Species: Homo sapiens
Database: miEAA, NPInter mature

microRNAs (31):
- hsa-miR-330-3p
- hsa-miR-323a-3p
- hsa-miR-4294
- hsa-miR-374b-3p
- hsa-miR-100-3p
- hsa-miR-125b-5p
- hsa-miR-876-3p
- hsa-miR-548x-3p
- hsa-miR-224-3p
- hsa-miR-384
- hsa-miR-139-3p
- hsa-miR-548d-3p
- hsa-miR-22-3p
- hsa-miR-182-3p
- hsa-miR-1226-3p
- hsa-miR-326
- hsa-miR-643
- hsa-miR-101-3p
- hsa-miR-548p
- hsa-miR-3163
- hsa-miR-1293
- hsa-miR-140-3p
- hsa-miR-615-3p
- hsa-miR-361-3p
- hsa-miR-4314
- hsa-miR-497-3p
- hsa-miR-744-3p
- hsa-miR-1269a
- hsa-miR-522-3p
- hsa-miR-31-3p
- hsa-miR-144-3p
